# pellagra

Organism: Xenopus tropicalis
Source: Alliance of Genome Resources disease annotations
Evidence codes: IEA electronic annotation

A nutritional deficiency disease that is characterized by deficiency of niacin (vitamin B3), has symptom gastrointestinal disturbance, anorexia, diarrhea, dementia, hallucinations, depression, psychosis, and/or non-specific skin changes, and has material basis in deficiency of niacin, often from inadequate diet, malabsorption, or medication side effects.

Associated genes (1):
- qprt (quinolinate phosphoribosyltransferase): implicated via orthology, IEA based on Qprt (Mmu)

Identifier: DOID:8457
Synonyms: niacin deficiency; niacin-tryptophan deficiency; Pellagras
Parent terms: is a Vitamin B Deficiency
